Organism: Homo sapiens
Source: DoRothEA, low-confidence levels D and E
Confidence scale: A (highest, curated) to E (lowest, predicted from motifs or co-expression)

Confidence E, positive mode of regulation (424):
SLC5A12, PLXNA2, LY75-CD302, RMP64, NLRP6, TNRC6C, OR5AK2, CLASP1, OR14I1, RAB11A, SMARCA2, CGB5, RIN2, CDKN2A, EEF2, CXADR, CRISPLD1, CAMTA1, KCNJ9, MCTS1, AFM, SOX6, GLIS1, NCCRP1, SPINK13,
TTLL5, LY75, LBX1, HNMT, RFTN1, SSBP1, SLC38A2, LRRIQ3, RAPGEF4, OXCT2, RASGRF1, CCR2, PSMB1, VEPH1, UBR4, CNTNAP5, TRAPPC13, METRNL, OR56A5, RP1L1, KRT33B, PLD1, OR52B6, TRIM21, C10orf67,
FIRRM, FOXP2, GPX8, H4C2, OR51V1, ZNF57, TAOK2, UCN2, INPP4B, GYS2, SYTL5, C6orf141, MTMR11, C1orf56, CCDC62, MYO1H, FN1, SRGAP1, SPTLC2, RNF111, TBX19, UBE2O, N4BP2L1, TRMT9B, GDF10,
CDKN3, EPB41L4A, PDK2, BAZ2B, GPR85, TBPL1, TBC1D20, BSCL2, BLOC1S5, ALX3, CHST8, TTN, PPP1CA, H4C9, HNF1B, RABL6, LGR4, MAPK8IP1, LZIC, TSLP, TSPAN33, PUM1, NEK11, CSE1L, B3GALT5,
TLN2, ZNF267, CACNB2, SLC41A2, APEX2, PDZK1IP1, THTPA, TGIF2LY, GPR19, ROGDI, KCNV1, PPP2R5B, RGS10, C7orf33, CRLS1, PPIG, ERICH3, SFT2D2, PDIA3, SMARCA4, DDX60L, KIAA2012, RPL32, OTUB2, BRWD1,
TMEM232, ECE1, CAMK2G, STAM, MPP7, PHC2, LCP1, C10orf90, ITGAM, SPRR2G, PARP11, CXorf38, KRT37, CCDC39, CFAP206, RBM22, AQP2, SATB1, PRKCZ, SLC26A7, CSRP3, HPS4, SCRN1, NBPF14, S100A2,
ARHGEF28, CXCL14, MARCHF7, OR5B2, NEGR1, WFDC2, TPTE, SDCCAG8, ELAVL4, OR8S1, TRIM72, SCN11A, MYL6B, GTF2E2, SLC35A1, FYCO1, BIRC8, DDC, GALM, MON2, DHX16, CCDC180, PCNX1, ANGPTL8, KLHL12,
ZNF558, CGA, SLC2A5, HSP90AB1, ANKAR, DHRS3, MLLT10, KRABD5, S100A4, SEC23IP, MACF1, HCRTR1, MAP4K4, NBPF10, SEC23B, ASCC1, TNKS, WDR55, TACC2, FETUB, AMOTL1, OC90, CPSF4, PSD3, PKIB,
PDSS2, FSCN1, AMMECR1, ERI3, OR10R2, ARHGAP42, KIAA1217, TGIF2LX, ADGRF1, KIF11, ZFHX4, MPDZ, CYCS, POGLUT3, ME2, OR6S1, SH2B1, KIAA1191, LOX, DPP10, AKAP6, SPRY1, ZNF254, PHIP, ECT2,
LHFPL1, LAMP2, TBC1D8B, ZIM2, PDGFC, SWT1, PRAME, DOCK9, DLGAP4, SLC24A4, MAP1S, MDM4, LMO3, WASHC2A, MOCS1, AANAT, TRAM2, TMEM89, MGST1, PQBP1, BTLA, PPP2R3A, CTPS1, SLITRK2, STMN1,
FASTKD4, LRCH1, GSTCD, GHR, BTK, USP47, UCHL5, GRIA1, SUV39H1, NBEAL1, CSPP1, MIA2, OR51S1, VWA3A, PLAC8, HMGB4, FAF1, AFAP1L1, STON2, STARD13, PFAS, FER1L5, ANKDD1A, FGD4, HDHD5,
ARPIN, CTSS, PSME3IP1, BRD8, FAM228A, NTMT1, KLF4, ACTR10, CPNE4, NSMCE4A, NIPAL2, MAP3K4, C17orf75, ERG, NBPF20, RNF17, CDH18, CAGE1, RP9, ABHD3, MBP, SLC35B1, COBL, MAN2B2, SLC4A2,
ZFR2, PCOLCE2, PAPPA2, HTR4, TYW1, KRTAP8-1, PDSS1, HNRNPR, KLHL20, GABRR1, GABRA3, MRRF, HOXC12, CES5A, TP53BP2, WASF1, UBR3, TADA2A, GSN, ZW10, ATP2B1, RUFY1, ZNF157, DNAH3, GAL3ST4,
ISLR2, ESR1, CYFIP2, NAPB, SLC17A4, PEG3, DBN1, CEP128, CNTNAP4, SH3PXD2A, HEG1, RUFY2, TRPM7, LONRF1, A4GNT, NISCH, MDGA2, TMEM106B, ZBTB44, NLGN2, DAB1, EIF4E, QTMAN, MIB2, ALKBH3,
PDE4B, RXFP3, NEFL, GLO1, RYR2, CAPRIN2, ADGRA3, KRT25, YOD1, SFTA3, SPAG11B, TMPRSS11E, C19orf38, ESF1, BICRA, KDM1B, NKX2-1, CGB8, SCAI, BANF2, AKNAD1, CANX, ITIH4, FOCAD, LY6K,
TNRC6A, ARHGAP32, FAM135A, REPS1, RDH13, TIPRL, ITGA4, NXF3, ADH4, ZBTB8A, WASHC2C, IL22RA2, CHODL, DYM, PHAF1, P2RX3, CEMIP2, ARPIN-AP3S2, AMY2B, PHTF2, IPO8, METTL8, RIPOR2, KRTAP4-3, IL23R,
RGS12, MAPK4, PKD1L2, SERP1, CDHR1, ARHGAP10, POGZ, RO60, SLC30A8, SULF1, RANBP3L, UTY, MGST3, H1-4, RASA2, PADI4, ARHGAP11B, KSR1, OR2H1, DHRS7, POLR1H, CDH4, SP110, MAD2L2

Transcription factor: POU6F2 (POU class 6 homeobox 2)
